Cell type: T cell, Lung, Non-small Cell Lung Cancer
Species: Homo sapiens
Database: CellMarker 2.0
Cell Ontology: CL:0000084
Papers: The prognostic value of intraepithelial and stromal CD3-, CD117- and CD138-positive cells in non-small cell lung carcinoma. APMIS : acta pathologica, microbiologica, et immunologica Scandinavica 2010 (PMID 20477813) | A clonal expression biomarker associates with lung cancer mortality. Nature medicine 2019 (PMID 31591602) | M1 hot tumor-associated macrophages boost tissue-resident memory T cells infiltration and survival in human lung cancer. Journal for immunotherapy of cancer 2020 (PMID 32699181) | Single-Cell RNA Sequencing Reveals the Heterogeneity of Tumor-Associated Macrophage in Non-Small Cell Lung Cancer and Differences Between Sexes. Frontiers in immunology 2021 (PMID 34804043) | Intratumoral plasma cells predict outcomes to PD-L1 blockade in non-small cell lung cancer. Cancer cell 2022 (PMID 35216676)
Tissue: Lung
Condition: Non-small Cell Lung Cancer

Marker genes (4):
- CD3D (CD3 delta subunit of T-cell receptor complex): experiment (PMID 31591602)
- CD3: experiment (PMID 20477813, 32699181, 34804043, 35216676)
- CD8A (CD8 subunit alpha): reported as CD8; experiment (PMID 32699181)
- ITGAE (integrin subunit alpha E): reported as CD103; experiment (PMID 32699181)
